Organism: Homo sapiens
Source: miEAA, miRTarBase mature

microRNAs (5):
hsa-let-7d-5p, hsa-let-7f-5p, hsa-let-7g-5p, hsa-let-7i-5p, hsa-miR-98-5p

microRNA set: IL13
